# T-helper 2 cell activation

Organism: Mus musculus
Source: Gene Ontology annotations
Aspect: biological process
Evidence codes: IMP mutant phenotype

The change in morphology and behavior of a T helper 2 cell resulting from exposure to a mitogen, cytokine, chemokine, cellular ligand, or an antigen for which it is specific.

Genes annotated directly (1):
- Tnfsf4 (tumor necrosis factor (ligand) superfamily, member 4): involved in, IMP PMID:12496423

Identifier: GO:0035712
Synonyms: Th2 cell activation
Parent terms: is a CD4-positive, alpha-beta T cell activation
